Organism: Homo sapiens
Source: Harmonizome dataset DISEASES Text-mining Gene-Disease Association Evidence Scores
Set type: disease
Association: gene-disease associations from automated text-mining of biomedical literature
Measurement: association by text-mining

Genes (137):
- FTH1 (ferritin heavy chain 1)
- FTL (ferritin light chain)
- TF (transferrin)
- TFRC (transferrin receptor)
- TMPRSS6 (transmembrane serine protease 6)
- HAMP (hepcidin antimicrobial peptide)
- SLC11A2 (solute carrier family 11 member 2)
- HJV (hemojuvelin BMP co-receptor)
- CYGB (cytoglobin)
- HBA1 (hemoglobin subunit alpha 1)
- HBA2 (hemoglobin subunit alpha 2)
- HFE (homeostatic iron regulator)
- TFR2 (transferrin receptor 2)
- HBB (hemoglobin subunit beta)
- ALAS2 (5'-aminolevulinate synthase 2)
- CRP (C-reactive protein)
- BMP6 (bone morphogenetic protein 6)
- STEAP3 (STEAP3 metalloreductase)
- FECH (ferrochelatase)
- EPO (erythropoietin)
- CYBRD1 (cytochrome b reductase 1)
- CP (ceruloplasmin)
- ATP4A (ATPase H+/K+ transporting subunit alpha)
- SLC40A1 (solute carrier family 40 member 1)
- ATP12A (ATPase H+/K+ transporting non-gastric alpha2 subunit)
- HBE1 (hemoglobin subunit epsilon 1)
- LTF (lactotransferrin)
- HBD (hemoglobin subunit delta)
- IREB2 (iron responsive element binding protein 2)
- HEPH (hephaestin)
- SCN2A (sodium voltage-gated channel alpha subunit 2)
- PIGA (phosphatidylinositol glycan anchor biosynthesis class A)
- UBE2D1 (ubiquitin conjugating enzyme E2 D1)
- SAXO6 (stabilizer of axonemal microtubules 6)
- CBLIF (cobalamin binding intrinsic factor)
- HBG2 (hemoglobin subunit gamma 2)
- SACK1D (scaffolding CK1 anchoring protein D)
- SCAND1 (SCAN domain containing 1)
- ALB (albumin)
- CD79A (CD79a molecule)
- NCKAP5 (NCK associated protein 5)
- IL6 (interleukin 6)
- COPZ1 (coat protein complex I subunit zeta 1)
- GPX5 (glutathione peroxidase 5)
- GPX4 (glutathione peroxidase 4)
- ALAS1 (5'-aminolevulinate synthase 1)
- GPX1 (glutathione peroxidase 1)
- GAST (gastrin)
- PLPPR4 (phospholipid phosphatase related 4)
- RHCE (Rh blood group CcEe antigens)
- PSMB8 (proteasome 20S subunit beta 8)
- INSL4 (insulin like 4)
- LIN7A (lin-7 cell polarity scaffold A)
- LGALS12 (galectin 12)
- RHD (Rh blood group D antigen)
- CAT (catalase)
- ACO1 (aconitase 1)
- SOD2 (superoxide dismutase 2)
- HP (haptoglobin)
- DDX42 (DEAD-box helicase 42)
- ACO2 (aconitase 2)
- G6PD (glucose-6-phosphate dehydrogenase)
- HPR (haptoglobin-related protein)
- GADD45GIP1 (GADD45G interacting protein 1)
- MB (myoglobin)
- ARHGEF3 (Rho guanine nucleotide exchange factor 3)
- EPGN (epithelial mitogen)
- DNAJC19 (DnaJ heat shock protein family (Hsp40) member C19)
- CACNA2D3 (calcium voltage-gated channel auxiliary subunit alpha2delta 3)
- ALAD (aminolevulinate dehydratase)
- KEL (Kell metallo-endopeptidase (Kell blood group))
- BMP1 (bone morphogenetic protein 1)
- GHRL (ghrelin and obestatin prepropeptide)
- MNX1 (motor neuron and pancreas homeobox 1)
- CCBE1 (collagen and calcium binding EGF domains 1)
- FGF23 (fibroblast growth factor 23)
- GSPT1 (G1 to S phase transition 1)
- TCTA (T cell leukemia translocation altered)
- TRIO (trio Rho guanine nucleotide exchange factor)
- THPO (thrombopoietin)
- TCERG1 (transcription elongation regulator 1)
- ID4 (inhibitor of DNA binding 4)
- HPX (hemopexin)
- NDUFA5 (NADH:ubiquinone oxidoreductase subunit A5)
- GKN1 (gastrokine 1)
- OPLAH (5-oxoprolinase, ATP-hydrolysing)
- F2 (coagulation factor II, thrombin)
- F3 (coagulation factor III, tissue factor)
- EBF1 (EBF transcription factor 1)
- EPOR (erythropoietin receptor)
- USF2 (upstream transcription factor 2, c-fos interacting)
- ALPG (alkaline phosphatase, germ cell)
- ALPP (alkaline phosphatase, placental)
- ALPL (alkaline phosphatase, biomineralization associated)
- FES (FES proto-oncogene, tyrosine kinase)
- RNF19B (ring finger protein 19B)
- ELOVL2 (ELOVL fatty acid elongase 2)
- GDF15 (growth differentiation factor 15)
- CT45A1 (cancer/testis antigen family 45 member A1)
- HBZ (hemoglobin subunit zeta)
- RRAS2 (RAS related 2)
- SAA1 (serum amyloid A1)
- PTH (parathyroid hormone)
- CD4 (CD4 molecule)
- CSN1S1 (casein alpha s1)
- CSNK2B (casein kinase 2 beta)
- DNASE1L3 (deoxyribonuclease 1L3)
- MPST (mercaptopyruvate sulfurtransferase)
- PEPD (peptidase D)
- STEAP1 (STEAP family member 1)
- C1R (complement C1r)
- RET (ret proto-oncogene)
- B4GALT1 (beta-1,4-galactosyltransferase 1)
- TOLLIP (toll interacting protein)
- HMOX1 (heme oxygenase 1)
- SLC43A2 (solute carrier family 43 member 2)
- PDZD2 (PDZ domain containing 2)
- SIGIRR (single Ig and TIR domain containing)
- ABO (ABO, alpha 1-3-N-acetylgalactosaminyltransferase and alpha 1-3-galactosyltransferase)
- SLITRK1 (SLIT and NTRK like family member 1)
- POMC (proopiomelanocortin)
- INS (insulin)
- C1S (complement C1s)
- PPY (pancreatic polypeptide)
- CD58 (CD58 molecule)
- SH2D1A (SH2 domain containing 1A)
- ADA (adenosine deaminase)
- LTA (lymphotoxin alpha)
- SHBG (sex hormone binding globulin)
- DFFA (DNA fragmentation factor subunit alpha)
- CD55 (CD55 molecule (Cromer blood group))
- DNAI1 (dynein axonemal intermediate chain 1)
- HLA-C (major histocompatibility complex, class I, C)
- ITGA4 (integrin subunit alpha 4)
- GSR (glutathione-disulfide reductase)
- MBD1 (methyl-CpG binding domain protein 1)
- KRT84 (keratin 84)

Set: microcytic anemia
OMIM mapping confirmed by DO. [SN]. (Human Disease Ontology, DOID_11252)
